Organism: Danio rerio
Source: ZFIN single-gene phenotypes, by affected structure or process
Aspect: biological process

Genes whose perturbation gives this phenotype (1):
- rnf2 (ring finger protein 2): (decreased process quality) rnf2<ibl31/ibl31> ZDB-PUB-130927-13; (decreased process quality) rnf2<ibl30/ibl30> ZDB-PUB-130927-13

Further genes annotated to more specific terms (4):
- ihha (Indian hedgehog signaling molecule a)
- panx3 (pannexin 3)
- trpm7 (transient receptor potential cation channel, subfamily M, member 7)
- gba1 (glucosylceramidase beta 1)

Phenotype: direct ossification
The formation of bone or of a bony substance, or the conversion of fibrous tissue or of cartilage into bone or a bony substance, that does not require the replacement of preexisting tissues.
Identifier: GO:0036072
Parent terms: is a ossification
Child terms with annotated genes: intramembranous ossification (4)
